Set: Personal history of diseases of blood and blood-forming organs
Species: Homo sapiens
Database: Enrichr library PheWeb 2019
Set type: genes mapped to variants associated with a trait
Resource: http://pheweb.sph.umich.edu/

Genes (15):
- CCDC179 (coiled-coil domain containing 179)
- NES (nestin)
- HMX1 (H6 family homeobox 1)
- CITED2 (Cbp/p300 interacting transactivator with ED-rich tail 2)
- SPAG17 (sperm associated antigen 17)
- MYC (MYC proto-oncogene, bHLH transcription factor)
- CLVS1 (clavesin 1)
- AKAP7 (A-kinase anchoring protein 7)
- AGBL1 (AGBL carboxypeptidase 1)
- ALDH1B1 (aldehyde dehydrogenase 1 family member B1)
- NFIB (nuclear factor I B)
- RASL11B (RAS like family 11 member B)
- PLIN2 (perilipin 2)
- DENND4C (DENN domain containing 4C)
- TAF1C (TATA-box binding protein associated factor, RNA polymerase I subunit C)
